Organism: Homo sapiens
Source: Gene Ontology annotations
Aspect: molecular function
Evidence codes: IEA electronic annotation; TAS traceable author statement

Genes annotated directly (3):
- PIGB (phosphatidylinositol glycan anchor biosynthesis class B): enables, TAS
- PIGM (phosphatidylinositol glycan anchor biosynthesis class M): enables, IEA
- PIGV (phosphatidylinositol glycan anchor biosynthesis class V): enables, TAS; IEA

Further genes annotated to more specific terms (1):
PIGZ

GO term: GPI mannosyltransferase activity
Catalysis of the transfer of an alpha-D-mannosyl residue from dolichol-P-mannose to GlcN-acyl-PI bearing 0-3 mannoses during formation of the GPI precursor.
Identifier: GO:0004376
Synonyms: glycolipid mannosyl transferase activity
Parent terms: is a mannosyltransferase activity
Child terms with annotated genes: dol-P-Man:Man(1)GlcN-acyl-PI alpha-1,6-mannosyltransferase activity (1); dol-P-Man:Man(2)GlcN-acyl-PI alpha-1,2-mannosyltransferase activity (1); dol-P-Man:Man(3)GlcN-acyl-PI alpha-1,2-mannosyltransferase activity (1); dol-P-Man:GlcN-acyl-PI alpha-1,4-mannosyltransferase activity (1)
